GO term: male meiotic nuclear division
Species: Canis lupus familiaris
Database: Gene Ontology annotations
Description: A cell cycle process by which the cell nucleus divides as part of a meiotic cell cycle in the male germline.
Identifier: GO:0007140
Parent terms: is a meiotic nuclear division; part of male gamete generation
Child terms with annotated genes: male meiosis chromosome segregation (3); male meiosis cytokinesis (1); male meiosis I (11)
Aspect: biological process
Evidence codes: IBA biological aspect of ancestor; IEA electronic annotation

Genes annotated directly (3):
- LOC100684931: involved in, IEA; IBA
- TEX14 (testis expressed 14, intercellular bridge forming factor): involved in, IEA; IBA
- TEX15 (testis expressed 15, meiosis and synapsis associated): involved in, IEA; IBA

Genes annotated directly: involved in, IEA (12):
- KCTD19 (potassium channel tetramerization domain containing 19)
- RBM46 (RNA binding motif protein 46)
- MEIOB (meiosis specific with OB-fold)
- TDRKH (tudor and KH domain containing)
- SYCP2 (synaptonemal complex protein 2)
- FIGNL1 (fidgetin like 1)
- ASZ1 (ankyrin repeat, SAM and basic leucine zipper domain containing 1)
- MAEL (maelstrom spermatogenic transposon silencer)
- HSF5 (heat shock transcription factor 5)
- ZNF541 (zinc finger protein 541)
- TDRD9 (tudor domain containing 9)
- BRDT (bromodomain testis associated)

Further genes annotated to more specific terms (12):
FOXJ2, TEX11, M1AP, MEIOC, LOC119863904, MEIKIN, ING2, SLC25A31, SHCBP1L, FOXJ3, DNMT3L, RPL10L
